Organism: Homo sapiens
Source: Harmonizome dataset Biocarta Pathways
Set type: pathway
Association: protein-pathway associations from curated pathways
Measurement: association by literature curation

Genes (22):
AKT1, BCL2, BCR, CRKL, FOS, GRB2, HRAS, JAK2, JUN, MAP2K1, MAP2K4, MAP3K1, MAPK3, MAPK8, MYC, PIK3CA, PIK3R1, RAF1, SOS1, STAT1, STAT5A, STAT5B

Gene set: inhibition of cellular proliferation by gleevec
Link: http://cgap.nci.nih.gov/Pathways/BioCarta/h_gleevecpathway
